Zfp961 (zinc finger protein 961)
Mus musculus, ChIP-Atlas target genes

Method: ChIP-seq peaks within 1 kb of the transcription start site, averaged over public experiments; at most 1,000 genes are listed

Genes ranked by mean peak score (118):
Catsperg2 Catsperg1 Pmaip1 Ephb3 Gmeb2 Ncor2 Nup155 Ankrd50 Sel1l3 Tmc1 Rfc1 Ptpn5 Ror1 Mcf2l Spmap2l Naa50 Abr Sfi1 Dnajc16 Pfn2 Trmt9b Cln6 Eogt Pdgfra Smurf2
Tmem151b Gphn Syde2 Folr1 Tubgcp6 Riox2 Fastk Mageb3 Ctdspl2 Scamp1 Rbm45 E2f8 Amfr Fthl17b Fbxl3 Adam22 Vps13d 2210016L21Rik Hoxb9 Gm27021 Emc8 Cox4i1 Mmaa Amt Hpse
Malt1 Wsb1 Tmem63c Ndufa13 Comp Tap2 Cep85l Mcm9 Deptor Klhl15 Hcn1 Ypel1 Wiz Slc25a15 Ccdc88c Arhgap32 Hsd11b2 Morf4l1b 2610008E11Rik Grin1 Mcph1 Rubcnl Qtrt2 Ccdc191 Pabpc5
Sertad1 Sspn Hk1 Rpp25l Fthl17-ps1 Lrriq4 Lrrc34 Tmem250 Caprin2 Zdhhc6 Vti1a Vgf Fthl17c Tmem267 Drc8 Cyfip2 Bcan Farp1 Sirt1 Phykpl Cdc16 Pwp1 Bbln Cyp1b1 Ino80b
Smim19 Slc20a2 Plxnc1 Flt4 Fgf20 Spo11 Kdm4c Tgfbr1 2300009A05Rik Nrg1 Oprd1 Ephb6 Smim43 Cpped1 Dnajc1 Gtf2e2 Fthl17f Pm20d2
